# MP_ABNORMAL_RESPIRATORY_CONDUCTING_TUBE_MORPHOLOGY

Organism: Mus musculus
Source: MSigDB 2026.2.Mm, Mammalian Phenotype Ontology

any structural anomaly of the tubes of the respiratory system that allow passage of air from the trachea to the terminal bronchioles

Members (77):
Abca3, Acvr2b, Adam17, Adamtsl2, Ank3, Ano1, Atp7a, Bag6, Cby1, Ccn2, Cdk10, Celsr1, Cftr, Crb3, Crh, Dnah11, Egfr, Errfi1, Fbln5, Fbn1, Fgf10, Fgf23, Fgfr2, Foxp2, Fstl1,
Fut8, Gata1, Gata4, Git1, Gpr4, Grhl2, Hes1, Hgsnat, Hikeshi, Hoxa5, Ifi27l2a, Il4ra, Itga3, Itga8, Kras, Lamc1, Lefty1, Lipa, Lox, Loxl1, Lpo, Med1, Mgp, Mir155, Mmp14,
Msn, Mtap, Mycn, Nfib, Nkx2-1, Nkx2-9, Notum, Npas3, Nr3c1, Pam, Pura, Rab38, Robo1, Samd1, Sftpc, Shh, Sox11, Tcf21, Tgfb2, Tgfb3, Thbs1, Timp3, Tk1, Traf4, Vangl2,
Wdr11, Wfdc2

Exact source: MP:0004391
